Organism: Homo sapiens
Source: miEAA, GO Annotations indirect mature

microRNAs (7):
- hsa-miR-186-5p
- hsa-miR-22-3p
- hsa-miR-92a-3p
- hsa-miR-652-3p
- hsa-miR-16-5p
- hsa-miR-455-3p
- hsa-let-7a-3p

microRNA set: negative regulation of protein localization to endoplasmic reticulum (GO:1905551)
